Organism: Homo sapiens
Source: Orphanet rare diseases and associated genes

Associated genes (1):
- MPL (MPL proto-oncogene, thrombopoietin receptor): disease-causing germline mutation(s) (loss of function), PMID:19302922 PMID:24438083

Disease: Congenital amegakaryocytic thrombocytopenia-MPL
Identifier: ORPHA:726047
Parent terms: is a Congenital amegakaryocytic thrombocytopenia
